Organism: Homo sapiens
Source: DisGeNET, all sources
Class: Sign or Symptom

Score below 0.1, mostly text-mined (6):
- ATP1A3 (ATPase Na+/K+ transporting subunit alpha 3)
- TSPO (translocator protein)
- CHRM3 (cholinergic receptor muscarinic 3)
- DPEP1 (dipeptidase 1)
- GUSB (glucuronidase beta)
- NELFE (negative elongation factor complex member E)

Disease: INJECTED EYE
UMLS: C0021479
